FRS-mediated FGFR2 signaling
Rattus norvegicus, Reactome, Enrichment Map gene sets

Identifier: R-RNO-5654700.1
Note: members projected from human orthologs

Genes (25):
- Fgf1 (fibroblast growth factor 1)
- Fgf10 (fibroblast growth factor 10)
- Fgf16 (fibroblast growth factor 16)
- Fgf17 (fibroblast growth factor 17)
- Fgf18 (fibroblast growth factor 18)
- Fgf2 (fibroblast growth factor 2)
- Fgf20 (fibroblast growth factor 20)
- Fgf22 (fibroblast growth factor 22)
- Fgf23 (fibroblast growth factor 23)
- Fgf3 (fibroblast growth factor 3)
- Fgf4 (fibroblast growth factor 4)
- Fgf5 (fibroblast growth factor 5)
- Fgf6 (fibroblast growth factor 6)
- Fgf7 (fibroblast growth factor 7)
- Fgf8 (fibroblast growth factor 8)
- Fgf9 (fibroblast growth factor 9)
- Fgfr2 (fibroblast growth factor receptor 2)
- Frs2 (fibroblast growth factor receptor substrate 2)
- Frs3 (fibroblast growth factor receptor substrate 3)
- Grb2 (growth factor receptor bound protein 2)
- Hras (HRas proto-oncogene, GTPase)
- Kras (KRAS proto-oncogene, GTPase)
- Nras (NRAS proto-oncogene, GTPase)
- Ptpn11 (protein tyrosine phosphatase, non-receptor type 11)
- Sos1 (SOS Ras/Rac guanine nucleotide exchange factor 1)
